Organism: Homo sapiens
Source: Harmonizome dataset GWASdb SNP-Phenotype Associations
Set type: phenotype
Association: gene-phenotype associations by manual GWAS curation
Measurement: genetic association by data aggregation from genome-wide association and other genetic association studies

Genes (1282):
APOC1, MYRF, PTPRO, TOMM40, FCHO1, CORO2B, C22orf39, CADPS, ZNF681, STAB2, DTNB, CTNND2, PKNOX1, UFD1, ATL1, ESRRG, ANXA1, KIAA1217, HDAC9, DEGS2, NRIP1, SEC14L1, UST, MALRD1, MAP4K5,
MTHFD1, DAZAP1, GORASP2, UNC13C, KCNB2, TAFA1, TMEM181, ATP8B1, LOC285692, QTMAN, PLXNA2, GAREM1, GABRB3, FLJ45872, GRIN2B, EHHADH, PLCB1, HIKESHI, TBC1D30, SLC27A6, SLC9C2, THSD4, CYP2B6, XPOT, IL5RA,
HCG27, ATPSCKMT, SVIL, STAU2, WWOX, SMOC2, IMMP2L, CDH13, LOC100287944, SLC6A6, CDK1, PRKCH, PPP2R2B, FSHR, SGCZ, LINC00336, GLRA3, ARHGAP18, ZBTB7C, RAPGEF1, CSMD1, ACOT13, CHODL, MOBP, AFAP1L2,
FAM177B, SLC24A2, TENM4, IDS, CPXM2, TTC39C, ST6GALNAC3, TP53INP1, PHF21A, DOCK8, STATH, TENM2, ADAMTSL1, MAP1S, FAM135B, CPVL, MCM8, FLT1, NOS1AP, CNTNAP5, NCALD, PLCXD2, PPM1E, FAM167A-AS1, SHISA9,
FARSB, UBIAD1, PRKN, HTATIP2, MICAL3, CNTN5, FBXO40, TARBP1, TSHZ3, BICDL1, VPS41, FAM131C, NCAPD3, TRIM31, SYNGAP1, POC5, RORA, ALOX5AP, CCDC167, NALF1, NCOR2, CAPN5, ZFHX3, MACROD2, ZBTB16,
FUNDC2, PXYLP1, KLHL1, UBL3, GRIK4, NLRP3, GTF2E2, FARP1, GLIS3, CTNNA3, GRID2, ARHGAP19-SLIT1, ANKRD44, DLGAP1, ACSS1, BACH2, TIPE3, LMO7, DPP10, ANK3, XPO6, COL6A5, WSB2, NIN, WASF1,
CCSER1, ARID1B, WDR11, THRB, CRPPA, ZACN, DOCK1, PTPRD, NFIB, SORBS2, ANKDD1B, GRIP1, CORO2A, PTPRJ, ANKS1B, AKAP13, SRP68, CACNA2D4, RASSF2, OBP2A, ATXN7L1, PTPRM, ZNF138, GRIN2A, SLC39A8,
GPR158, FCGRT, PIEZO2, BMP1, KCNA2, OTOP3, LOC728755, USP48, SNTG1, NRXN1, GRM7, SEC23IP, TTC7A, CATSPERE, OXR1, SPART, SKI, PRUNE2, KLHL32, ELP4, TIMD4, MECOM, NLGN1, HYCC1, DOK6,
SLC14A2, BCR, SAV1, CCDC184, PNPLA7, ENOX1, RCAN3, CHRNA7, LRRC4C, CDH20, PIAS4, NPY5R, AKAP6, LDAF1, CA12, TNIK, TUBA8, KCNK1, POLDIP3, CADM2, IST1, DENND1A, C6orf89, ITGB6, PDE6H,
CAMTA1, PPFIBP2, AGAP1, PTPRT, GPM6A, ZMYM2, FADS1, SLC5A11, FERMT2, NDRG1, NKAIN3, DOCK10, EIF2D, ADGRL3, RBFOX1, UPP2, NTN4, ERP44, CRBN, GPC6, SLCO1A2, SDK1, TPD52L1, ADAMTS14, TTC39B,
OPCML, CACTIN, RBPMS, IL1R1, MEGF11, FZD2, PLEKHA5, AXIN1, ANO3, ZMAT5, GALNT10, JARID2, STPG4, TBC1D2, SPATA13, ARHGEF28, LY86-AS1, HMGCLL1, SORL1, VSIG10, DENND2A, CREB5, PARP11, COX7B2, ATP2C2,
HHLA2, MRPL19, MED13L, ADCY2, SLC30A8, PID1, LRBA, CLDN12, PLAA, LOXL2, NUDT7, CNTN6, PLCG2, SLC13A3, ZNF652, THADA, ANK1, RNF150, LMNTD1, TOR1AIP1, RELN, PCM1, RNF13, GAS7, THSD7B,
HMCN2, ADARB2, NRXN3, NPAS3, TRMT6, AKAP7, CP, NFASC, SLC7A11, VAPB, ADAMTS3, ANO4, CNBD1, GFRA2, RBFOX3, ANK2, FHIT, CREBBP, PSD3, CDR2L, SLC30A9, DELEC1, CLSTN2, DOCK2, DPYSL3,
GABBR2, SDC2, CLYBL, MAPK10, POLR2E, NRG3, CACNA1I, FIG4, FLJ32955, FYB1, COL19A1, CNIH3, PLXDC2, LGALSL, CDC40, WDFY4, AK5, COL2A1, JAK3, ABCA13, CEP350, CASP7, AMPH, RPH3AL, GCFC2,
LUZP2, FTSJ3, C1orf21, MGAT4C, KCNH1, DNAJC6, TMEM186, TMEM117, CDH8, ZMAT4, NPAS2, PCDH9, FGD4, STOM, HTR2A, CFAP61, GATB, COL9A1, PPY, KIAA0825, SPATA16, RET, LINC00473, TIAM1, PEMT,
ALOX15B, NRP1, NWD2, LRPPRC, USP10, BASP1-AS1, DMD, RASAL2, EPS8L3, SBF2, PDE1C, RNF175, WLS, CABP7, RYR3, DIRC3, PALLD, PAK5, ZNF256, MBOAT1, SVEP1, AP1G1, ARMH3, ACSF2, ZKSCAN1,
TMTC1, AKAP12, CCDC60, NETO1, NEDD4L, MRO, DDX4, ERG, TRAK1, PLCB4, SLC7A7, HECW1, ART3, CRMP1, ST3GAL3, LAMA2, STEAP3, TOR1AIP2, TSHZ2, PCCA, LOC339166, RAMP3, LRRC27, MMP16, WWC3,
MYO16, DPYD, TRIM23, ADAMTS8, SLIT2, OR51B2, CPA6, APP, SORCS1, ANKRD35, CACNA1E, CCDC88B, ERN2, NTM, EYA2, CELF4, CAPN13, LCP1, RIMS1, HPCAL1, SLIT3, COL6A6, ABCB11, BPIFB1, AP4E1,
CCDC62, NCKAP5, OTOF, TIMP3, DNMT1, SYN3, CENPF, PCSK6, DPEP3, DNAI3, FER1L6, EPHB2, MCCC1, RABEP1, CBFA2T3, PSMF1, PPP1R7, PRAMENP, SLC22A1, DLG2, CYB5R3, PRKACB, NOX4, ANKRD26P3, PDE6C,
TAS1R1, GDNF, ASTN2, NMRK1, EBF3, CNTN4, PLCH1, PRP4K, SULF2, SEMA6D, LRP1B, PDSS2, CIMIP2C, ZNF827, FXYD2, RYR2, PRICKLE2, LOC100505718, SNAP25, CLPTM1, CRTAC1, GRM5, GRID1, DAB1, STARD9,
FGF12, SGCD, TRIM2, UBE2F, EIF4B, GRID2IP, RAD51B, ZNF821, OVCH1, RASAL1, SLC35F3, WDR76, TMX3, MYO10, ZDHHC9, SLC8A1, GUCY1A2, ADCK1, SLC16A7, RSRC1, HEATR4, AGBL1, IGF2R, PLA2R1, DDAH1,
LIMD1, PKD1L2, SYTL4, CDK5RAP2, CFAP58, HNRNPUL2-BSCL2, SACS, CFAP77, HNF4A, TM4SF18, CRACR2A, SEL1L3, LARGE1, KCNQ3, PTCH1, ITPKB, TMEM131, PSPH, RFC5, ERC2, ODAD2, NEGR1, CFAP46, MAST4, MYO1E,
OSTF1, ACSS3, LINC00229, SHB, RPS6KA5, PRKCE, CDC42BPB, IGSF22, DCDC1, ZAR1, LY75-CD302, SMTNL2, DNM3, PIK3C2B, RAP1GAP, LDAH, VPS50, FAM110B, BNIPL, ZNF691, PCSK2, NTF3, SPARC, ADGRE1, CPNE4,
LRMDA, IDI1, SMG7, TDRP, ZAN, SLC44A2, SUMF1, FMN1, CHN2, SIGLEC6, HEPACAM, LOC440981, LGR6, NKAIN2, PRDM16, CYTH4, DLC1, ARHGAP10, GNA14, CARD19, BCL2L14, KLKB1, TRPM8, LARS2, BMPR1B,
CCDC81, BMPER, ZNF423, TRIM44, RERG, GADL1, COMMD1, HCN1, MYOF, DDX60L, CACNA2D1, CYP2C18, MB21D2, VEZT, F5, CEMIP, RARRES1, SLC35H1, ELMO2, GRIA1, PCNX1, CNMD, RASA3, ANGPT1, SRSF11,
GUSBP11, RNF216, ZNF385D, PDGFRL, PDZD2, SPINK5, RGS6, NAV2, CMTR1, CCDC191, ETV6, SFXN4, BORCS8, TMPRSS15, ARHGAP44, RNF220, KBTBD12, OPN5, KATNAL1, JADE2, PHACTR2, SSH2, TTC9C, ST8SIA6, LGI1,
ADCY9, ZNF117, STC1, SSH1, SLC25A48, CSMD2, CNTNAP4, RPTOR, MERTK, ALK, CD247, EDA, DOCK7, C6, GABPB2, LMF1, CASZ1, FRMD4A, ZCWPW1, LEPR, SPAG16, PHLPP2, COL25A1, TRPC6, TIAL1,
MAML2, ARHGAP29, GRM8, ITPR2, PALM2AKAP2, LINGO2, DPH1, KLB, ROBO4, LIAS, RPL9, CACNA1B, LOC100505902, PHACTR1, ZNF395, NOM1, GLCCI1, DDX18, PAX8, CMTM8, TMEM132D, ADAMTS16, PSORS1C1, ZNF467, RELL1,
LY75, OSBPL1A, SGSM3, ADARB1, ALOXE3, HAR1B, MZT1, PCIF1, ADGRB3, PDE7A, MCTP1, CDH23, EML6, SLC10A7, HUNK, HIVEP2, SYNGR1, CTIF, SCAMP4, GPCPD1, ZNF618, PAH, PRKCI, CTNNA2, GRIK2,
ABCG1, TCF7L2, MGST1, STXBP4, NCOA2, UHRF2, FUT9, LOC643542, INPP5F, PHF14, SCRN3, ADGRD1, TP63, TRPV5, BRI3BP, ANO6, PLSCR4, PPP3CA, LOC100507065, TMEM74B, ITIH5, DOCK4, LRRC18, S100Z, TMEM132B,
ABCC9, SCN10A, FSTL4, SLC26A7, AFAP1, COL13A1, ADAM32, CLUL1, EXO5, B4GALT1, PARD3B, SNTG2, EVA1C, CDCP2, INO80C, HSPA1B, MTHFS, AMZ2, CD9, ZMIZ1, LTBP1, IGSF11, DEMA1, SRGAP3, ADCY1,
SPRR1A, QTRT1, EPHA7, POLR3B, ZNF583, RARB, CHL1, LOC728730, GALNT16, FRMPD4, SPMIP6, LNP1, CA10, PSMC5, SNX18, BCAR1, FSIP1, GSAP, SP140, ARHGAP15, SLC8A2, RPA3, HECW2, ATAD3A, TFPI,
GNB1, DOK5, CNTNAP2, FAF2, ERAP1, PPP4R2, LOC440704, NTRK3, CABLES1, KCNK9, BMAL2, TMEM132C, PLGRKT, PODXL, RGS5, FOXN3, SHANK2, XRCC5, CACNB2, PARVA, ROR1, CDC42EP4, CD59, EXTL1, PPTC7,
HS6ST3, IFRD1, HPSE2, TMEM121B, GLIS1, LOC100288866, TTL, ARHGDIB, NOS1, ERBB4, C16orf78, EEA1, ZHX2, SLC41A2, AGO2, KY, SCN11A, TDRD3, KSR2, DCLK1, ADGB, LOC401320, ABLIM1, TLK1, FGF13,
DENND10, MYBPHL, EIF3A, EXOC7, MSI2, LOC644838, SLC44A3, ATL2, PVT1, ATMIN, CCDC68, GABRR1, PRKG1, GALNT18, NR1I2, PREPL, KANK4, AUTS2, AGPAT4, SUPT3H, PTPRG, MEIOB, ZNF622, C6orf62, ASPA,
ICMT, GRIA2, ABCC10, EPAS1, CD163, ARMH4, C11orf91, TENM1, CDKAL1, TRPC3, SLCO1B3, PDZRN4, ZFAT, FBLN1, TMEM87B, LINC00578, SLC24A3, ELMO1, IL2RB, PDE4B, PADI3, ZBTB44, ATP12A, LRTM3, PDLIM5,
CEP112, CORO1C, SORBS1, LOC283299, PPP2R1A, FOXR1, RALYL, ZFAND6, AGBL4, DOCK5, COL26A1, ZCCHC24, ARSJ, TSPAN13, OR51B5, UBQLN1, NMNAT1, MET, SYNE1, MMEL1, PXDNL, IGF2BP3, LAMC3, ZNRF1, C2orf76,
ASCC2, DEPDC5, PLXNA4, LOC100128905, LINS1, ST3GAL6, SAMD3, ADGRF5, DNAAF9, TMEM150C, TMTC4, ZSWIM4, LCLAT1, PKD1L3, EXOC4, IRAK2, GABARAPL1, ZNF667, MDM4, XKR4, AP2A1, GRM1, IFT56, EVC, EPB41L4B,
ZNF536, RNLS, LRRC63, STARD13, PARD3, MYO5B, ETFA, GPR156, PMM2, ADORA3, SLC6A1, ZNF365, ITGA11, TAFA5, PER2, TAP2, PDE11A, TTC17, DSCAM, FCHSD2, APCDD1L, SPTLC3, SEZ6L, GRIP2, REEP1,
PLEKHA8P1, KRT15, IFT140, NBEA, FRAS1, TRHR, CAMKK1, LRRC20, LRRN1, PACRG, ADAM12, SAMD4A, ADCY5, SLC7A1, C19orf18, SIPA1L2, LINC01551, USP6NL, GDPD4, ANKRD53, ITGB1, MAML3, SORCS2, LOC100506688, LHFPL2,
TLL2, RARS1, GOLM2, SLCO2A1, IRAG2, DAPK1, TGFA, VANGL1, ARHGAP24, FBXO33, MBOAT7, PAG1, PLA2G4A, WDR70, SUN1, DLG3, SLCO5A1, TRPM6, TFDP2, CASC15, KCNH7, KCNH8, LOC100505474, CELSR1, GABRG3,
DNAH6, DNAH5, SIAE, SLC25A21, NUMB, RDH16, R3HDM1, IGFN1, GALNT17, MAP3K4, ABRACL, ABCC1, DNAH11, EPHB1, ZNF804B, SLC22A4, FNDC3B, LGALS2, PCGF3, RPS6KA2, NALCN, BUB1B, FMN2, RFTN1, ARHGEF15,
MIR155HG, NUDT2, ATP8A2, NF2, PDLIM1, ADAMTS15, LOC729950, PLEKHG4B, SOX5, ABCC6, RIT2, MYT1L, MBNL2, ZNF850, CRYZ, NEO1, SLC22A15, GABRB2, WDR35, GIGYF1, DMTF1, MTMR3, S1PR1, TFEC, MIP,
ARHGEF38, TOX, MTSS1, PPP1CC, ITPR1, RAI14, TOX2, CARMIL1, SYT16, TBC1D1, LEKR1, F8, TSPAN9, GOLM1, NEBL, ADD1, PARVB, OPRM1, STAT1, SLC8B1, CERS6, FHIP1A, DOLPP1, CCNF, SLIT1,
ABCA17P, SCN2B, TRRAP, RYK, PTCHD4, CACNA1D, CRTAP, C10orf88, UNC5C, ADAM17, LOC63930, DYNC1I1, EXD3, SLC25A31, GPC5, PPAN, DCC, CKMT2, SDCCAG8, AFF2, UBAC2, FCRL2, HACE1, RNASEH2B, HERC6,
CHIT1, ZNF599, GRIN3A, PCDH15, IL1A, MROH7, KCNN3, MUC13, SSR1, FHIP1B, SPANXN3, KLHL3, TTLL12, MR1, RFX4, ASAP2, GULP1, HS3ST1, DTWD2, KCNC2, SIPA1L3, PTPN3, KANK1, PRR5L, F13A1,
CDIN1, PDE10A, INPP5A, NTNG1, PRH1-PRR4, DBT, STK32B, ALDH1A2, TPH2, MAST2, ARID5B, KDM5B, SLC39A12, MMP24, SHH, MOGAT2, SLCO1B1, GSG1, MTHFD1L, VRK1, CCT3, DUSP16, NRAP, ZBTB49, HORMAD1,
TM4SF4, GFRA1, DHDH, COLEC12, ARHGEF3, KIRREL3, ROCK1P1, LOC284294, BIK, RUNX2, RUNX1, SLC9A9, HNRNPKP3, ASIC2, LAMA1, SYNPR, SLC1A3, KCNQ1, AVPR1B, YPEL5, YPEL1, PRPSAP1, MREG, CSE1L, WDR27,
SPOCK1, FBN3, SYT7, TSPAN11, VAV3, SAP30BP, MTG2, SMG5, RHOBTB3, VGLL4, GPD1L, ENTPD4, MLLT10, ZC3H12C, MGMT, DRC8, SYK, SCN7A, PTPN22, GRIA4, GABRE, MICAL2, ANXA10, PKHD1, ZFP28,
GABRG1, RNF182, GRIK3, DNAJC13, SHROOM2, LDLRAD4, SCN8A, DGKH, SCNN1A, RASGRF2, CTNNBL1, FADS2, USP13, ELOVL2, SETBP1, HRH4, RAB3IL1, AR, KIF26B, TTC21B, WWC1, MAP7, PRR11, P2RY6, PPARG,
RSPO3, SCN1A, ADRA1A, ST3GAL1, CCDC6, SH3PXD2A, QSOX1, BAALC, PDE3A, TBC1D8, ANKS1A, EPB41L3, PDXDC1, ZNF626, TSBP1, PAK1, N4BP2, HEPH, AKAP10, COX6C, SASS6, CACNA1C, EFL1, KHDRBS2, MGST2,
ZDHHC3, FOXF1, ZNF638, RREB1, LIPK, EMSY, EBF1

Gene list: cognitive impairment
Abnormality in the process of thought including the ability to process information. (Human Phenotype Ontology, HP_0100543)
Link: http://jjwanglab.org/gwasdb/gwasdb2/gwasdb2/go_trait/HP:0100543
